Organism: Candida parapsilosis CDC317
Source: Gene Ontology annotations
Aspect: biological process
Evidence codes: IEA electronic annotation

Genes annotated directly (2):
- CPAR2_704020 (Arf family guanine nucleotide exchange factor): acts upstream of or within, IEA
- KIN2 (serine/threonine protein kinase): acts upstream of or within, IEA

GO term: cell growth mode switching, monopolar to bipolar
The process in which a cell switches from monopolar cell growth to bipolar cell growth.
Identifier: GO:0051523
Parent terms: is a establishment of bipolar cell polarity; is a regulation of direction of cell growth
